GOBP_LACTATION
Mus musculus, MSigDB 2026.2.Mm, GO biological process

lactation

Exact source: GO:0007595

Members (68):
Foxb1 Gja1 Csn2 Prl2a1 Prl2c3 Prl8a8 Cad Csn1s1 Prl3d1 Oas2 Prl4a1 Erbb4 Cav1 Prl3d2 Xbp1 Afap1 Prl8a9 Ghrhr Zbtb7b Kalrn Prl3b1 Src Slc6a3 Prl2c1 Stat5a
Uprt Ppara Aprt Atp7b Prl6a1 Prl7b1 Prl7c1 Usf2 Prlr Prl3c1 Prl7d1 Socs2 Atp2b2 Slc29a1 Csn3 Hif1a Ncoa1 Prl5a1 Chuk Xdh Nme1 Prl7a1 Prl Vdr Prl2b1
Rplp0 Prl2c2 Stat5b Prl7a2 Ccnd1 Med1 Cdo1 Prl8a6 Eif2ak3 Gpat4 Slc22a4 Neurl1a Hk2 Vegfa Prl2c5 Oxtr Creb1 mt-Co2
